# Respiratory System Abnormalities

Organism: Homo sapiens
Source: Harmonizome dataset CTD Gene-Disease Associations
Set type: disease
Association: gene-disease associations by manual literature curation
Measurement: association by literature curation

Genes (11):
- TGFB3 (transforming growth factor beta 3)
- PDGFRA (platelet derived growth factor receptor alpha)
- TGFB2 (transforming growth factor beta 2)
- NR3C2 (nuclear receptor subfamily 3 group C member 2)
- FBXW5 (F-box and WD repeat domain containing 5)
- NR3C1 (nuclear receptor subfamily 3 group C member 1)
- AK5 (adenylate kinase 5)
- S100A14 (S100 calcium binding protein A14)
- PATJ (PATJ crumbs cell polarity complex component)
- FAM107A (family with sequence similarity 107 member A)
- MYOF (myoferlin)

Link: http://ctdbase.org/detail.go?type=disease&acc=MESH:D015619
